HG-7-85-01
Homo sapiens, Probes & Drugs

Targets (20):
- CDK7 (cyclin dependent kinase 7): biochemical pActivity 7.89
- TEK (TEK receptor tyrosine kinase): biochemical pActivity 7.24
- KIT (KIT proto-oncogene, receptor tyrosine kinase): biochemical pActivity 8.54
- PDGFRA (platelet derived growth factor receptor alpha): biochemical pActivity 8.11
- RET (ret proto-oncogene): biochemical pActivity 8.25
- FLT4 (fms related receptor tyrosine kinase 4): biochemical pActivity 7.51
- CDK11B (cyclin dependent kinase 11B): biochemical pActivity 7.5
- FLT3 (fms related receptor tyrosine kinase 3): biochemical pActivity 8.64
- MAPK12 (mitogen-activated protein kinase 12): biochemical pActivity 7.0
- STK10 (serine/threonine kinase 10): biochemical pActivity 8.02
- HIPK1 (homeodomain interacting protein kinase 1): biochemical pActivity 7.47
- CDK5 (cyclin dependent kinase 5): biochemical pActivity 6.82
- ABL1 (ABL proto-oncogene 1, non-receptor tyrosine kinase): biochemical pActivity 8.7
- PDGFRB (platelet derived growth factor receptor beta): biochemical pActivity 8.74
- FLT1 (fms related receptor tyrosine kinase 1): biochemical pActivity 7.13
- CDK3 (cyclin dependent kinase 3): biochemical pActivity 6.6
- BRAF (B-Raf proto-oncogene, serine/threonine kinase): biochemical pActivity 7.44
- KDR (kinase insert domain receptor): biochemical pActivity 7.24
- DDR1 (discoidin domain receptor tyrosine kinase 1): biochemical pActivity 8.47
- CDK2 (cyclin dependent kinase 2): biochemical pActivity 6.08
